FAR/SIP/STRIPAK complex
Xenopus laevis, Gene Ontology annotations

A conserved protein phosphatase type 2A complex which contains a protein phosphatase type 2A, a protein phosphatase regulatory subunit, a striatin, an FHA domain protein and other subunits (at least six proteins). In fission yeast this complex negatively regulate the septation initiation network at the spindle pole body.

Identifier: GO:0090443
Synonyms: SIN inhibitory phosphatase (SIP) complex; SIN inhibitory phosphatase complex; SIP complex; striatin interacting phosphatase and kinase complex
Parent terms: is a protein-containing complex
Aspect: cellular component
Evidence codes: ISS sequence or structural similarity

Genes annotated directly (1):
- sike1.L (suppressor of IKBKE 1 L homeolog): part of, ISS
